positive regulation of positive chemotaxis
Homo sapiens, Harmonizome dataset GO Biological Process Annotations 2015

Any process that activates or increases the frequency, rate or extent of the directed movement of a motile cell or organism towards a higher concentration in a concentration gradient of a specific chemical. (Gene Ontology, GO_0050927)

Link: http://amigo.geneontology.org/amigo/term/GO:0050927
Set type: biological process

Genes (23):
AGER, ARTN, AZU1, CCR4, CDH13, CXCL12, CXCL8, F2RL1, F3, F7, FGF10, IL16, ITGA2, KDR, NTF3, NTRK3, PRKCA, S1PR1, SCG2, SMAD3, VEGFA, VEGFC, VEGFD
